TIMP3 (Homo sapiens): relations recorded in curated interaction databases

TIMP3 interacts with ADAM17 (BioGRID/HPRD) [PMID 12044879, 33961781]; ADAMTS5 (IntAct) [PMID 22406378]; ADAMTS7 (BioGRID) [PMID 33961781]; ADPGK (IntAct/BioGRID) [PMID 28514442, 33961781]; AGTR2 (IntAct/BioGRID) [PMID 18344519]; AKAP11 (BioGRID) [PMID 33961781]; APP (IntAct/BioGRID) [PMID 28514442, 33961781]; ASGR2 (IntAct/BioGRID) [PMID 26186194, 28514442, 33961781]; ATF2 (BIND) [PMID 15546613]; C1QTNF7 (BioGRID) [PMID 33961781]; CA9 (BioGRID) [PMID 28692057]; CCL3 (BioGRID) [PMID 33961781]; CCL3L1 (BioGRID) [PMID 33961781]; CCL3L3 (BioGRID) [PMID 33961781]; CDC42EP1 (BioGRID) [PMID 33961781]; CDH23 (BioGRID) [PMID 33961781]; CELA3B (BioGRID) [PMID 33961781]; CLPB (BioGRID) [PMID 33961781]; COA7 (BioGRID) [PMID 33961781]; COL6A1 (BioGRID) [PMID 33961781]; COLEC10 (IntAct/BioGRID) [PMID 26186194, 28514442]; COLEC11 (IntAct/BioGRID) [PMID 26186194, 28514442]; CRP (IntAct/BioGRID) [PMID 28514442, 33961781]; CSN1S1 (IntAct/BioGRID) [PMID 28514442, 33961781]; DDX3Y (BioGRID) [PMID 33961781].
TIMP3 interacts with DEFA1 (IntAct/BioGRID) [PMID 28514442]; DEFA1B (IntAct/BioGRID) [PMID 28514442]; DEFA5 (BioGRID) [PMID 33961781]; DENND4A (BIND) [PMID 14980218]; DGCR2 (BioGRID) [PMID 33961781]; DKK3 (IntAct/BioGRID) [PMID 28514442]; E2F1 (BIND) [PMID 11799066, 11799067]; E2F4 (BIND) [PMID 11799066, 11799067, 15525513, 15782160]; EFEMP1 (HPRD) [PMID 15123717]; EPPIN-WFDC6 (BioGRID) [PMID 33961781]; ESR1 (BIND) [PMID 16009131]; FAM136A (IntAct/BioGRID) [PMID 28514442]; FOXA1 (BIND) [PMID 16009131]; FRAS1 (BioGRID) [PMID 33961781]; FREM2 (BioGRID) [PMID 33961781]; FUT11 (BioGRID) [PMID 33961781]; H3-4 (BIND) [PMID 15680324]; HEATR6 (BIND) [PMID 16009131]; HECTD3 (BioGRID) [PMID 33961781]; HPN (BioGRID) [PMID 33961781]; IFI30 (IntAct/BioGRID) [PMID 26186194, 28514442, 33961781]; IGFBP1 (IntAct/BioGRID) [PMID 28514442]; JUN (BIND/IntAct) [PMID 15546613, 25609649]; KDR (HPRD) [PMID 12652295]; KLRG2 (IntAct/BioGRID) [PMID 28514442, 33961781].
TIMP3 interacts with LDLR (BioGRID) [PMID 33961781]; LDLRAD1 (BioGRID) [PMID 33961781]; LLCFC1 (BioGRID) [PMID 33961781]; LRP1B (BioGRID) [PMID 33961781]; LRP2 (BioGRID) [PMID 33961781]; LRP5 (BioGRID) [PMID 33961781]; LY6H (BioGRID) [PMID 33961781]; MCM3AP (BioGRID) [PMID 33961781]; MMP13 (HPRD) [PMID 9065415]; MMP14 (BioGRID/HPRD) [PMID 8663332, 33961781]; MMP2 (IntAct/BioGRID/HPRD) [PMID 7782289, 10196161, 28514442, 33961781]; MMP3 (IntAct/BioGRID/HPRD) [PMID 11827795, 26186194, 28514442]; MMP9 (HPRD) [PMID 11827795]; MSMB (BioGRID) [PMID 33961781]; MYC (BioGRID) [PMID 35013218]; MYCN (BioGRID) [PMID 35013218]; NELL1 (IntAct/BioGRID) [PMID 28514442, 33961781]; NOTCH2 (BioGRID) [PMID 33961781]; NTRK3 (IntAct/BioGRID) [PMID 35384245]; P4HB (BioGRID) [PMID 33961781]; PASK (BioGRID) [PMID 33961781]; PDGFRA (BioGRID) [PMID 33961781]; PLEKHA4 (BioGRID) [PMID 31091453]; POGLUT1 (BioGRID) [PMID 33961781]; POLE (BioGRID) [PMID 33961781].
TIMP3 interacts with POLR2A (BIND) [PMID 15899964, 16009131]; PPM1A (BioGRID) [PMID 33961781]; PPM1B (BioGRID) [PMID 33961781]; PRKACB (BioGRID) [PMID 33961781]; PRKACG (BioGRID) [PMID 33961781]; PRKAR1B (BioGRID) [PMID 33961781]; RBL2 (BIND) [PMID 15525513]; RELA (BIND) [PMID 14527995]; RLN1 (BioGRID) [PMID 33961781]; SCGB2A2 (BioGRID) [PMID 33961781]; SEL1L (BioGRID) [PMID 33961781]; SLURP1 (BioGRID) [PMID 33961781]; SORL1 (BioGRID) [PMID 33961781]; SP1 (BIND) [PMID 14980218]; ST14 (BioGRID) [PMID 33961781]; STK40 (IntAct/BioGRID) [PMID 32707033]; TAF1 (BIND) [PMID 15899964]; TIMP2 (IntAct/BioGRID) [PMID 26186194, 28514442, 33961781]; TMED10 (BioGRID) [PMID 35271311]; TMEM59 (BioGRID) [PMID 33961781]; TMPRSS13 (BioGRID) [PMID 33961781]; TOR3A (BioGRID) [PMID 33961781]; TP53 (BIND) [PMID 14980218]; UBR4 (BioGRID) [PMID 33961781]; VIM (IntAct/BioGRID) [PMID 30021884].
TIMP3 interacts with VWCE (IntAct/BioGRID) [PMID 28514442]; WFDC6 (BioGRID) [PMID 33961781]; ZNG1A (BioGRID) [PMID 33961781]; ZRANB1 (BioGRID) [PMID 35944360]; ZUP1 (BioGRID) [PMID 29576527]; ZZEF1 (BioGRID) [PMID 33961781].